Organism: Drosophila melanogaster
Source: FlyBase metabolic pathways

Members (6):
- Tmtc3 (Transmembrane O-mannosyltransferase targeting cadherins 3)
- Tmtc2 (Transmembrane O-mannosyltransferase targeting cadherins 2)
- Tmtc1 (Transmembrane O-mannosyltransferase targeting cadherins 1)
- tw (twisted)
- Tmtc4 (Transmembrane O-mannosyltransferase targeting cadherins 4)
- rt (rotated abdomen)

Pathway: Protein o-mannosylation (POMAN)
Identifier: FBgg0002106
Parent terms: subgroup of Protein o-glycosylation (POGLY)
